microRNA set: peptidyl-arginine methylation (GO:0018216)
Species: Rattus norvegicus
Database: miEAA, GO Annotations indirect mature

microRNAs (1):
rno-miR-18a-5p
